Organism: Mus musculus
Source: Mouse Genome Informatics, Mammalian Phenotype annotations of single-gene genotypes

Genes whose perturbation gives this phenotype (2):
- Rpgrip1l (Rpgrip1-like): Rpgrip1l<tm1a(EUCOMM)Wtsi>/Rpgrip1l<tm1a(EUCOMM)Wtsi>
- Invs (inversin): Invs<inv>/Invs<inv> PMID:9664638

Phenotype: atrial situs inversus
anomaly in the asymmetry of the cardiac atria such that atria on both the left and right side have the morphology normally seen on the opposite side of the body
Identifier: MP:0010431
Synonyms: inverted atria
Parent terms: is a heterotaxia; is a abnormal heart position or orientation; is a abnormal heart atrium arrangement
